# Rcor1

Organism: Mus musculus
Source: miEAA, NPInter mature

microRNAs (7):
- mmu-miR-185-5p
- mmu-miR-3473a
- mmu-miR-665-3p
- mmu-miR-704
- mmu-miR-873a-5p
- mmu-miR-882
- mmu-miR-93-3p
